Organism: Homo sapiens
Source: miEAA, miRPathDB GO Biological process mature

microRNAs (1):
- hsa-miR-200c-3p

microRNA set: negative regulation of endothelial cell differentiation
